Organism: Homo sapiens
Source: DisGeNET, all sources
Class: Disease or Syndrome

Score 0.3 or more (9):
- PKD2 (polycystin 2, transient receptor potential cation channel)
- PKD1 (polycystin 1, transient receptor potential channel interacting)
- GANAB (glucosidase II alpha subunit)
- PPARG (peroxisome proliferator activated receptor gamma)
- BRD4 (bromodomain containing 4)
- BICC1 (BicC family RNA binding protein 1)
- ANKS6 (ankyrin repeat and sterile alpha motif domain containing 6)
- MYC (MYC proto-oncogene, bHLH transcription factor)
- ALG9 (ALG9 alpha-1,2-mannosyltransferase)

Score 0.1 to 0.3 (9):
- KIF3A (kinesin family member 3A)
- AVPR2 (arginine vasopressin receptor 2)
- ACE (angiotensin I converting enzyme)
- HBA1 (hemoglobin subunit alpha 1)
- HBA2 (hemoglobin subunit alpha 2)
- PKHD1 (PKHD1 ciliary IPT domain containing fibrocystin/polyductin)
- PRKD1 (protein kinase D1)
- REN (renin)
- TSC2 (TSC complex subunit 2)

Score below 0.1, mostly text-mined (262):
CFTR, NOS3, MTOR, AGT, AVP, SST, FGF23, EGF, PKD3, RAPGEF5, CCL2, EDN1, EGFR, PTH, STAT3, TNF, HDAC6, IGAN1, PGP, MIR17, ANGPT2, APRT, CTNNB1, EPHB2, HIF1A,
IGF1, IL1B, LCN2, MFAP1, PRKCSH, MAPK1, HNF1B, VEGFA, PKD2L1, KL, ACTB, ADD1, AKT1, ALB, VPS51, CDKN1C, CLDN7, EDNRA, EDNRB, EPO, ESR1, FBN1, FOS, FOSB, HSP90AA1,
IL6, ITGA6, JUN, JUNB, JUND, LGALS3, PAX2, PCNA, PRKAA1, PRKAA2, PRKAB1, PTPRF, AAAS, CBX4, MFN2, POSTN, SEC63, ERAL1, ACP5, ADAM10, ADCY6, AGER, AGTR1, APOE, AQP2,
AQP3, ABCC6, AREG, ARG1, ASS1, ATP7B, ATR, B2M, CFB, MYRF, DDR1, CALD1, RUNX1, CD59, CDK1, CDH8, CDK2, CDK4, CREB1, ATF2, CSF1, CST3, CCN2, CTRL, CTSL,
CUX1, DCN, ECE1, ERBB2, ERBB4, ETFA, FABP1, FGF7, FGFR2, FSHR, GH1, GLS, GNA12, GOT2, GPT, HAGH, CFH, CFHR1, HLA-A, HMOX1, HP, TNC, ID2, CXCR2, IL13,
IL18, ILK, CXCL10, ITGB4, JAK2, KRT6B, KRT17, LAMA5, LAMC2, LOX, LRP2, SMAD2, MET, MIF, CXCL9, MMP1, CD200, MT-CO2, MUC1, NFE2L2, NTN3, P2RX7, SERPINE1, PCSK2, PDE1A,
PDE1B, PGD, PIGR, PIK3CA, PIK3CB, PIK3CD, PIK3CG, PLG, PODXL, PPARA, PRKCA, PRKCB, PRKX, PTCH1, PTGER2, PTGS2, RGS7, BRD2, RPL3L, CXCL12, SFRP4, SKI, SLC12A2, SOAT1, SPARC,
SSTR5, STAT1, STAT5A, STAT5B, STAT6, STATH, STIM1, ABCC8, TAFAZZIN, TGFA, TGFB1, TGFB2, TIMP1, TP53, TRPC6, TSC1, TYRP1, UMOD, COL14A1, VDR, NPHS2, IFT88, OFD1, SEMA7A, ITGA8,
PROM1, WASF1, CLDN1, USP14, EXO1, NHERF1, TBPL1, NCOR2, OXSR1, HDAC5, PATJ, PAK4, SPAG11B, YAP1, UBD, EXOC5, PPARGC1A, KLF12, SCRIB, SMUG1, WWTR1, HAVCR1, DKK3, DUOX2, SOST,
DNAJB11, CDHR5, DUOX1, ANO1, LIN7C, SMYD2, TRPV4, EXOC4, FSD1, DYNC2H1, COQ8B, JADE1, PPP1R2C, FSD1L, GLIS2, DNER, PRRT2, SLC9B2, MAPK15, AQP11, MIF-AS1, MIR106A, MIR133A2, MIR143, MIR15A,
MIR182, MIR192, MIR199B, MIR21, MIR223, MIR25, MIR133B, MIR20B, SPAG11A, MIR3619, MIR3907, OCLN

Disease: Polycystic Kidney, Autosomal Dominant
UMLS: C0085413
